Organism: Homo sapiens
Source: TFLink, small- and large-scale evidence

Targets (1402):
AAAS, ABCF1, ABCF2, ABHD17C, ABHD2, ABLIM1, ACACA, ACAD10, ACCS, ACP3, ACSL6, ACTR1A, ACYP1, ADCY6, ADO, AFF1, AFG1L, AFG2A, AFMID, AHR, AIMP2, AIRIM, AJUBA, AK2, AKAP1,
AKR1A1, AKR1D1, AKT1S1, ALDH1A2, ALDH4A1, ALG5, ALOXE3, ANAPC13, ANAPC5, ANAPC7, ANGEL2, ANKMY2, ANKRD1, ANKRD13A, ANKRD13C, ANKS3, ANKS6, ANO6, AP1G2, AP1M2, AP3B1, AP3S1, AP3S2, APC, APOL2,
ARGLU1, ARHGAP26, ARHGAP32, ARID4A, ARID4B, ARL1, ARL6IP6, ARMC8, ARMH3, ARMH4, ARPC4, ARPC4-TTLL3, ASAH1, ASB1, ASB3, ASB7, ASB8, ASF1A, ASH2L, ASTE1, ATAD2B, ATF4, ATF5, ATF7, ATF7-NPFF,
ATF7IP, ATG101, ATG12, ATG16L2, ATG5, ATG7, ATN1, ATP1B3, ATP5F1B, ATP5MG, ATP5PF, ATP6V1A, ATP8A1, ATP8B2, ATPSCKMT, ATR, AVPI1, AXDND1, B2M, B9D1, BAHCC1, BAZ1B, BAZ2A, BBIP1, BCAS3,
BCCIP, BCL2L14, BCL6, BCL7B, BCR, BECN1, BHLHE41, BMERB1, BNIP2, BOLA1, BORCS8, BPGM, BRAF, BRAP, BRAT1, BRCA2, BRD2, BRWD1, BSCL2, BTD, BTF3, BTNL8, BZW1, BZW2, C10orf143,
C11orf65, C11orf71, C12orf43, C17orf75, C19orf53, C1GALT1, C1orf105, C1orf174, C1orf74, C22orf23, C2CD2L, C2CD4A, C2orf81, C3orf86P, C4orf46, C5orf15, C5orf24, C9orf43, CACYBP, CALCOCO1, CALM1, CALM2, CALM3, CANT1, CAPG,
CARS2, CATSPERD, CBLL1, CBY1, CCDC12, CCDC126, CCDC137, CCDC148, CCDC15, CCDC159, CCDC192, CCDC77, CCDC86, CCDC90B, CCN1, CCNB2, CCND2, CCT5, CCT6A, CCT8, CD164, CD320, CDC25C, CDC40, CDC45,
CDC6, CDCA3, CDCA7L, CDCA8, CDH17, CDH24, CDIPT, CDK12, CDK16, CDK5RAP1, CDK5RAP2, CDK5RAP3, CDKL3, CDKN2C, CDON, CEACAM19, CENPF, CENPK, CENPN, CENPO, CENPP, CEP128, CEP57, CEP63, CEP95,
CFAP119, CFAP298, CFAP298-TCP10L, CFAP54, CFAP61, CFAP96, CFAP97D1, CFDP1, CHCHD3, CHD2, CHD8, CHIT1, CHP1, CHTOP, CIRBP, CITED2, CITED4, CKLF, CKS1B, CLASP1, CLDN12, CLDN4, CLHC1, CLIC1, CLIP1,
CLPB, CLPX, CLRN3, CMC2, CNBD2, CNOT1, CNOT10, CNOT12, CNOT4, CNOT8, CNOT9, CNPY2, COG3, COMMD1, COMMD3, COMMD6, COPS5, COQ10B, COX15, COX5A, COX6A1, COXFA4, CPEB3, CPEB4, CPNE1,
CPNE2, CPVL, CREB3L2, CREBL2, CRNKL1, CROT, CSNK1G3, CSNK2A1, CSPP1, CSRNP2, CTDSP1, CTDSP2, CTR9, CUL2, CWC27, CXCL16, CXCL3, CXXC1, CYC1, CYP51A1, CYRIB, DAP3, DAXX, DAZAP2, DBP,
DBR1, DCAF6, DCP1B, DDIAS, DDIT3, DDX17, DDX18, DDX19A, DDX21, DDX28, DDX39B, DDX46, DDX5, DDX50, DDX54, DEDD, DENND4A, DEPDC4, DGCR8, DGKG, DHCR24, DHPS, DHRSX, DHX30, DHX40,
DHX57, DIAPH1, DMAC2, DMKN, DMXL1, DMXL2, DNAAF10, DNAAF11, DNAAF3, DNAAF8, DNAJB5, DNAJC28, DNMBP, DNMT1, DOC2A, DOHH, DPH3, DPM1, DPM2, DPP3, DPP8, DPP9, DRG2, DST, DTWD1,
DTWD2, DUS2, DUS4L, DUT, DYNC1I2, DYNC2I2, E2F3, ECD, EED, EEF1A1, EEF1AKMT3, EEF1B2, EEF1G, EHD1, EHF, EHMT2, EID1, EIF1, EIF2A, EIF2AK3, EIF2B2, EIF3B, EIF3D, EIF3F, EIF3H,
EIF3M, EIF4A1, EIF4G2, EIF5A, ELF3, EMC6, EME1, ENO3, ENSA, ENTPD4, EPHA2, EPHB3, EPOP, ERBB2, ERC1, ERCC5, ERCC6L2, ERG28, ERGIC3, ERLEC1, ESR2, ETFDH, EWSR1, EXD1, EXOSC4,
EXOSC8, EXOSC9, F2RL1, FAAP20, FABP3, FAF1, FAF2, FAM110A, FAM133B, FAM149B1, FAM156A, FAM174B, FAM227A, FAM227B, FAM43A, FAM53C, FAM76B, FAM81A, FANCI, FASTKD4, FAU, FBXO15, FBXO33, FBXO45, FEM1A,
FER, FIZ1, FKBP2, FLCN, FLNA, FLT3LG, FNDC3A, FNTB, FOXRED2, FRAT1, FRMD4B, FSIP1, FTO, FUCA1, FUS, FUZ, FYCO1, FZD7, G3BP1, GABARAPL1, GABPB1, GALNT7, GAPDH, GARNL3, GART,
GATAD1, GATC, GBF1, GCA, GCN1, GDF9, GEMIN2, GEMIN6, GET3, GFM1, GGCT, GGCX, GGPS1, GIN1, GIPC1, GIT2, GLIPR1L1, GLRX, GLYCTK, GNB2, GNG4, GNL1, GNL3, GNL3L, GNS,
GOLGA5, GON4L, GORAB, GOT1, GPALPP1, GPAT3, GPATCH2, GPBP1L1, GPN3, GPNMB, GPR108, GPR19, GPR21, GPR39, GPRC5A, GPSM3, GRIPAP1, GSK3A, GSTA4, GTF2A1, GTF2A2, GTF2H1, GTF2H4, GTF3C2, GTPBP2,
GTPBP8, GTSE1, GUK1, H2AC12, H2AC20, H2AC6, H2AC7, H2AZ2, H2BC12, H2BC15, H2BC21, H2BC4, H2BC5, H3-3A, H3C1, H4C1, HACD1, HACD2, HACL1, HARS1, HARS2, HAUS8, HAVCR2, HBP1, HBS1L,
HDAC1, HDAC2, HDGF, HDLBP, HEXIM1, HIKESHI, HINFP, HNRNPA1, HNRNPD, HNRNPH3, HNRNPLL, HNRNPUL1, HOXA9, HPS5, HRCT1, HSD17B11, HSD3B7, HSDL2, HSP90AB1, HSPA1A, HSPA1B, HSPA5, HSPA8, HSPB6, HSPBAP1,
HTR5A, HUS1, HYAL2, IARS1, IBTK, ICE1, IDE, IER2, IFIH1, IFRD1, IFT172, IFT52, IFTAP, IL1R2, IL4I1, IMP3, ING4, INKA1, INTS14, INTS2, INTS4, IP6K1, IQGAP2, ISCA1, ISCU,
ISY1, ITGA3, ITGA6, ITGAV, ITM2B, ITSN1, IWS1, JADE2, JMY, KAZALD1, KCNQ2, KDM3A, KDM4C, KDSR, KHDRBS3, KHSRP, KIF11, KIF18B, KIF3A, KITLG, KLHDC10, KLHL27, KMT2E, KMT5A, KNL1,
KNTC1, KPNA4, KPTN, KRR1, KRT20, KRT8, L3MBTL2, LAMB2, LAMTOR2, LAMTOR5, LAPTM4A, LARP4, LATS2, LBHD1, LDAH, LDLR, LEO1, LEPROTL1, LETMD1, LGR5, LIFR, LILRA2, LIMA1, LIN28A, LIN54,
LINS1, LIPE, LMAN2, LONP1, LPAR1, LRCH3, LRFN4, LRP10, LRP6, LRPPRC, LRR1, LRRC41, LRRC61, LRTOMT, LSG1, LSM10, LSM11, LSM8, LSR, LUC7L2, LYSMD1, LZTS2, MACC1, MADD, MAFK,
MAIP1, MALSU1, MAOA, MAP1S, MAP3K13, MAPK14, MAPK7, MARCHF7, MASTL, MAT2A, MATR3, MBTD1, MCM9, MCRIP2, MCTP2, ME3, MED15, MED16, MED19, MED4, MED7, MED8, MEI1, MEIS1, MEIS2,
METAP2, METTL26, METTL2B, MEX3C, MGAT5, MGRN1, MIA2, MIA3, MICAL3, MICOS10, MICOS10-NBL1, MIDEAS, MIGA1, MINDY1, MIOS, MIP, MMADHC, MMP15, MNS1, MOCS3, MORN2, MORN4, MORN5, MPC2, MPDU1,
MPLKIP, MPPE1, MPZL2, MRNIP, MRPL24, MRPL27, MRPL34, MRPL46, MRPL48, MRPL49, MRPL51, MRPL58, MRPS10, MRPS11, MRPS16, MRPS17, MRPS24, MRPS27, MRPS33, MSANTD4, MSL2, MSMO1, MTARC2, MTFR1, MTHFS,
MTIF2, MTMR14, MTO1, MUC1, MUTYH, MVK, MVP, MXD3, MYBBP1A, MYL12A, MYL12B, MYL6, MYO1E, MYO9B, NAA15, NAA50, NAB2, NADK2, NAGLU, NANS, NAPEPLD, NARS1, NAT10, NBEAL1, NBPF1,
NCAPD2, NCOR2, NDFIP2, NDUFAB1, NDUFB7, NDUFB9, NDUFC1, NDUFC2, NDUFC2-KCTD14, NDUFS1, NDUFS4, NECAP1, NECTIN3, NEK4, NELFA, NEMF, NEMP1, NENF, NGDN, NGRN, NIPAL3, NKTR, NOB1, NOCT, NOL6,
NOL7, NOL8, NPM1, NR1H2, NR4A2, NR4A3, NR6A1, NSFL1C, NSL1, NSMAF, NTPCR, NUCB1, NUF2, NUFIP1, NUMA1, NUP107, NUP205, NUP35, NUP37, NUP62, NUS1, NUTM1, ODAD3, ODR4, OGDH,
OPA3, OPLAH, ORC3, OSBP, OXNAD1, OXR1, P4HA1, P4HTM, PA2G4, PACSIN2, PAFAH2, PAICS, PAIP2, PANK1, PANK3, PAPSS1, PARK7, PARP3, PARPBP, PATL2, PBRM1, PBX3, PCBP1, PCBP2, PCDH1,
PCK1, PCLAF, PCNX4, PCYOX1, PCYT1A, PDCD6IP, PDE12, PDHB, PDIA4, PDXDC1, PDXK, PEX5, PFDN4, PFKFB3, PGGT1B, PHKG2, PHLDA1, PHRF1, PICALM, PIDD1, PIF1, PIGB, PIGBOS1, PIGC, PIGN,
PIGO, PIGV, PIK3R3, PIP4K2B, PITPNM1, PJA2, PKIA, PKIB, PKNOX1, PKP2, PKP4, PLAAT4, PLEKHA6, PLOD3, PLXDC1, PML, PMS2, PNN, PNO1, PNPT1, POC1A, POC5, POFUT3, POLE3, POLG,
POLG2, POLR1B, POLR1G, POLR1H, POLR2A, POLR2F, POLR2J3, POLR2K, POLR2M, POLR3B, POLR3C, POLR3G, POMK, POU2F1, POU6F2, PPA1, PPARD, PPAT, PPFIA3, PPFIBP1, PPIA, PPIP5K2, PPM1B, PPM1D, PPM1L,
PPP1R12B, PPP1R13L, PPP1R14B, PPP1R21, PPP2CA, PPP2R5E, PPP4R3B, PPP6R1, PPRC1, PPWD1, PQBP1, PRCC, PRCP, PRDM10, PRDX2, PREP, PRKCI, PRKCSH, PRLR, PRMT1, PRPF38A, PRPF40A, PRR11, PRR15, PRR15L,
PRR3, PRR5, PRR5L, PRRC2C, PRRG2, PRSS22, PSIP1, PSMB4, PSMB8, PSMB9, PSMC2, PSMD1, PSME3, PSME3IP1, PSORS1C1, PSPH, PTCD2, PTGER4, PTGES3, PTOV1, PTPN1, PTRHD1, PYGB, QRICH1, R3HCC1,
RAB11A, RAB18, RAB21, RAB27A, RAB28, RAB29, RAB2B, RAB3D, RAB3GAP1, RABGAP1, RACGAP1, RACK1, RAD50, RAD52, RAD54B, RALA, RALBP1, RAP1GDS1, RARG, RARS2, RBBP4, RBBP5, RBBP8NL, RBCK1, RBM12,
RBM14, RBM17, RBM23, RBM7, RCHY1, REG4, RELCH, REXO4, RFC2, RFC5, RGS20, RGS5, RGS9, RHBDD3, RHBDF1, RHOBTB3, RHOF, RIBC1, RILP, RIMOC1, RIOK2, RITA1, RNASEK, RNASEK-C17orf49, RNF115,
RNF125, RNF207, RNF34, RNF40, RNF43, RNFT1, RNFT2, RPA2, RPAP1, RPGRIP1L, RPIA, RPL13A, RPL18A, RPL19, RPL22, RPL22L1, RPL24, RPL26, RPL26L1, RPL27, RPL27A, RPL31, RPL32, RPL4, RPL6,
RPLP0, RPLP2, RPRD1B, RPRD2, RPS11, RPS14, RPS17, RPS19BP1, RPS27A, RPS29, RPS3A, RPS4X, RPS5, RPS6KA1, RPS6KB1, RRM2, RRP9, RSPH3, RSRC2, RSRP1, RSU1, RTF1, RTN4, S100A11, S100A16,
S100A6, S100PBP, SAE1, SAMD4B, SAMD9L, SART3, SASH1, SAT1, SAXO1, SCAF11, SCAND1, SCNM1, SCYL2, SDE2, SDF2, SDF2L1, SDHC, SDR39U1, SEC11A, SEC14L1, SEC24C, SEC31A, SEC61G, SELENOH, SELENOK,
SEM1, SEPTIN2, SEPTIN6, SEPTIN7, SEPTIN8, SEPTIN9, SERF2, SERINC1, SERP1, SERPINB5, SERTAD1, SET, SETDB1, SF3A3, SFT2D2, SGO1, SH2D6, SH3BP5L, SHB, SHC1, SHC4, SHF, SHLD3, SHMT2, SHOC2,
SIDT2, SIL1, SINHCAF, SIRT4, SKA2, SLC16A13, SLC19A2, SLC24A1, SLC25A36, SLC30A6, SLC38A2, SLC38A6, SLC3A2, SLC4A1AP, SLC60A2, SLC7A6, SLFN12, SMAD7, SMARCA2, SMARCAL1, SMARCC2, SMC1A, SMC3, SMIM12, SMIM31,
SMIM7, SMPDL3B, SNAP23, SNRNP200, SNRNP27, SNRNP40, SNRPC, SNX1, SNX13, SNX27, SNX33, SNX8, SOCS5, SON, SPATA17, SPATA20, SPEF2, SPG11, SPRING, SPRY4, SRCAP, SREK1IP1, SRI, SRP14, SRP19,
SRP54, SRPK1, SRSF1, SRSF10, SRSF7, SS18, SSR3, ST20, ST3GAL2, STAT2, STAT3, STAT6, STK11IP, STK35, STK40, STN1, STOML1, STOML2, STPG1, STRIP1, STRIP2, STX10, STYK1, SUCLA2, SUCLG1,
SUGCT, SUGT1, SUN1, SUPT4H1, SUPT7L, SUPV3L1, SWI5, SYDE2, SYNGR4, SYNJ2BP-COX16, SYS1, SYS1-DBNDD2, SZRD1, SZT2, TADA1, TADA3, TAF10, TAF11, TAF13, TAF1A, TAF1D, TAFA2, TAMM41, TAPBPL, TARDBP,
TATDN1, TATDN3, TBC1D10A, TBC1D17, TBC1D2, TBC1D22B, TBC1D25, TBPL1, TCP11L2, TCTN3, TDP2, TDRKH, TEAD1, TEAD4, TEC, TGFBR2, TGIF2, TGIF2-RAB5IF, THADA, THAP6, THAP7, THUMPD3, TIGAR, TIMM13, TIMM17B,
TIMM21, TIMM22, TINF2, TIPIN, TK1, TK2, TLCD1, TLR3, TM7SF3, TM9SF2, TMA16, TMEM164, TMEM183A, TMEM200B, TMEM205, TMEM217, TMEM219, TMEM260, TMEM38A, TMEM62, TMEM68, TMEM69, TMEM87A, TMEM97, TMEM9B,
TMX2, TOE1, TOLLIP, TOMM20, TOMM22, TOR4A, TOX4, TP53I3, TP53INP1, TPBG, TPR, TRA2B, TRAF3IP2, TRAPPC13, TRIAP1, TRIM2, TRIM23, TRIM40, TRIM41, TRIP10, TRIP4, TRIP6, TRMO, TRMT5, TRMT61B,
TSFM, TSLIG1, TSLIG2, TSLIG3A, TSPAN13, TSPAN4, TTC1, TTC14, TTI1, TTLL7, TUBA1B, TUBD1, TXNRD1, TYW1B, TYW2, TYW5, U2AF2, UACA, UBA1, UBAP2L, UBE2B, UBE2D3, UBE2F, UBE2F-SCLY, UBE3C,
UBE4A, UBLCP1, UBN2, UBTD2, UBXN1, UBXN2A, UBXN6, UBXN7, UCHL3, UFD1, UFSP2, UIMC1, ULK4, UMPS, UNC45A, UPK3BL1, UQCC3, UQCC6, UQCR10, UQCRB, UQCRC2, UQCRH, UQCRQ, UROS, USP15,
USP37, USP53, USP8, UTP18, UTP23, UTP25, UTP3, VAMP8, VARS2, VAV2, VDAC2, VDAC3, VDR, VEZT, VPS26A, VPS33A, VPS41, VPS45, VPS4B, VPS54, VPS72, WASF1, WASF2, WDPCP, WDR11,
WDR36, WDR53, WDR54, WDR6, WDR62, WDR70, WDR82, WDSUB1, WRAP53, WSB1, WSB2, WWC2, XPC, XPO1, XRCC6, XYLT2, YAE1, YARS1, YME1L1, YWHAE, YY1AP1, ZAR1L, ZBED1, ZBTB2, ZBTB35,
ZBTB37, ZBTB4, ZC2HC1C, ZCCHC17, ZCCHC4, ZDHHC2, ZDHHC5, ZDHHC7, ZFAND3, ZFP62, ZFYVE1, ZFYVE16, ZMAT5, ZNF106, ZNF121, ZNF180, ZNF184, ZNF212, ZNF217, ZNF219, ZNF250, ZNF263, ZNF280D, ZNF302, ZNF335,
ZNF33A, ZNF346, ZNF384, ZNF391, ZNF397, ZNF48, ZNF484, ZNF490, ZNF524, ZNF546, ZNF609, ZNF622, ZNF684, ZNF691, ZNF747, ZNF770, ZNFX1, ZNHIT1, ZNRD2, ZRANB2, ZSCAN22, ZSCAN25, ZSCAN26, ZSCAN31, ZSCAN9,
ZWILCH, ZZEF1

Transcription factor: TEAD2 (TEA domain transcription factor 2)
